Organism: Homo sapiens
Source: Harmonizome dataset CCLE Cell Line Gene Expression Profiles
Set type: cell line
Association: gene-cell line associations by differential expression of gene across cell lines
Measurement: gene expression by microarray

High expression (150):
- GFRA1 (GDNF family receptor alpha 1)
- FERD3L (Fer3 like bHLH transcription factor)
- CASP16P (caspase 16, pseudogene)
- PRICKLE1 (prickle planar cell polarity protein 1)
- IQGAP2 (IQ motif containing GTPase activating protein 2)
- ADAMTS3 (ADAM metallopeptidase with thrombospondin type 1 motif 3)
- MAP1LC3C (microtubule associated protein 1 light chain 3 gamma)
- ZSCAN1 (zinc finger and SCAN domain containing 1)
- PTPRB (protein tyrosine phosphatase receptor type B)
- ZFHX4 (zinc finger homeobox 4)
- GLIPR2 (GLI pathogenesis related 2)
- ACTG1 (actin gamma 1)
- TMEM217 (transmembrane protein 217)
- CCDC134 (coiled-coil domain containing 134)
- TMED8 (transmembrane p24 trafficking protein family member 8)
- HYAL2 (hyaluronidase 2)
- ADAMTS5 (ADAM metallopeptidase with thrombospondin type 1 motif 5)
- PDLIM4 (PDZ and LIM domain 4)
- ADAMTS16 (ADAM metallopeptidase with thrombospondin type 1 motif 16)
- AZGP1P1 (AZGP1 pseudogene 1)
- UBE2J2 (ubiquitin conjugating enzyme E2 J2)
- SIM2 (SIM bHLH transcription factor 2)
- TSSK6 (testis specific serine kinase 6)
- KCNIP3 (potassium voltage-gated channel interacting protein 3)
- AMZ1 (archaelysin family metallopeptidase 1)
- FAS-AS1 (FAS antisense RNA 1)
- DCAF12L1 (DDB1 and CUL4 associated factor 12 like 1)
- C19orf25 (chromosome 19 open reading frame 25)
- NTN1 (netrin 1)
- PICK1 (protein interacting with PRKCA 1)
- HOXA3 (homeobox A3)
- PALLD (palladin, cytoskeletal associated protein)
- QKI (QKI, KH domain containing RNA binding)
- TNFRSF9 (TNF receptor superfamily member 9)
- ANKRD52 (ankyrin repeat domain 52)
- PPP2CB (protein phosphatase 2 catalytic subunit beta)
- ABTB2 (ankyrin repeat and BTB domain containing 2)
- HDGFL2 (HDGF like 2)
- SEMA7A (semaphorin 7A (JohnMiltonHagen blood group))
- CCL11 (C-C motif chemokine ligand 11)
- FABP2 (fatty acid binding protein 2)
- ARSI (arylsulfatase family member I)
- TMEM160 (transmembrane protein 160)
- TAGLN2 (transgelin 2)
- IGF2R (insulin like growth factor 2 receptor)
- LOC100133039
- HOXA6 (homeobox A6)
- SPEG (striated muscle enriched protein kinase)
- CRYBB2P1 (crystallin beta B2 pseudogene 1)
- NRK (Nik related kinase)
- PRR30 (proline rich 30)
- CAPN11 (calpain 11)
- LMAN2 (lectin, mannose binding 2)
- KCNK4 (potassium two pore domain channel subfamily K member 4)
- PIAS4 (protein inhibitor of activated STAT 4)
- PLCH2 (phospholipase C eta 2)
- CIITA (class II major histocompatibility complex transactivator)
- MYL6 (myosin light chain 6)
- LIPG (lipase G, endothelial type)
- FAM53C (family with sequence similarity 53 member C)
- CFAP58 (cilia and flagella associated protein 58)
- SDS (serine dehydratase)
- CLEC4E (C-type lectin domain family 4 member E)
- PHETA1 (PH domain containing endocytic trafficking adaptor 1)
- PFDN1 (prefoldin subunit 1)
- PSORS1C3 (psoriasis susceptibility 1 candidate 3)
- NOBOX (NOBOX oogenesis homeobox)
- HOXA7 (homeobox A7)
- IFFO2 (intermediate filament family orphan 2)
- VCAM1 (vascular cell adhesion molecule 1)
- KCTD17 (potassium channel tetramerization domain containing 17)
- CEMP1 (cementum protein 1)
- ARL6IP4 (ARF like GTPase 6 interacting protein 4)
- COL4A1 (collagen type IV alpha 1 chain)
- GDNF (glial cell derived neurotrophic factor)
- TIAM2 (TIAM Rac1 associated GEF 2)
- ZNF414 (zinc finger protein 414)
- GDF5 (growth differentiation factor 5)
- NPFF (neuropeptide FF-amide peptide precursor)
- P3H3 (prolyl 3-hydroxylase 3)
- THRAP3 (thyroid hormone receptor associated protein 3)
- YWHAH (tyrosine 3-monooxygenase/tryptophan 5-monooxygenase activation protein eta)
- UROC1 (urocanate hydratase 1)
- JADE1 (jade family PHD finger 1)
- ANKS3 (ankyrin repeat and sterile alpha motif domain containing 3)
- RBP7 (retinol binding protein 7)
- BABAM1 (BRISC and BRCA1 A complex member 1)
- CARTPT (CART prepropeptide)
- LOC100506557
- CHRNA4 (cholinergic receptor nicotinic alpha 4 subunit)
- WNT2B (Wnt family member 2B)
- NCBP3 (nuclear cap binding subunit 3)
- MICAL3 (microtubule associated monooxygenase, calponin and LIM domain containing 3)
- CCIN (calicin)
- L1TD1 (LINE1 type transposase domain containing 1)
- ACO1 (aconitase 1)
- LINC02901 (long independently transcribed non-coding RNA 2901)
- LLGL1 (LLGL scribble cell polarity complex component 1)
- SDF2 (stromal cell derived factor 2)
- PRC1 (protein regulator of cytokinesis 1)
- GPT (glutamic--pyruvic transaminase)
- SLN (sarcolipin)
- CRK (CRK proto-oncogene, adaptor protein)
- VRTN (vertebrae development associated)
- ABHD16B (abhydrolase domain containing 16B)
- NPBWR1 (neuropeptides B and W receptor 1)
- TWF2 (twinfilin actin binding protein 2)
- EDN2 (endothelin 2)
- NACC1 (nucleus accumbens associated 1)
- TMEM165 (transmembrane protein 165)
- TLL2 (tolloid like 2)
- C5orf15 (chromosome 5 open reading frame 15)
- NECAP2 (NECAP endocytosis associated 2)
- PXDN (peroxidasin)
- SPACA6 (sperm acrosome associated 6)
- COL7A1 (collagen type VII alpha 1 chain)
- DZIP1L (DAZ interacting zinc finger protein 1 like)
- TSGA10IP (testis specific 10 interacting protein)
- SACS (sacsin molecular chaperone)
- ATP8B1 (ATPase phospholipid transporting 8B1)
- DYSF (dysferlin)
- ZC3H7B (zinc finger CCCH-type containing 7B)
- GPSM1 (G protein signaling modulator 1)
- BRK1 (BRICK1 subunit of SCAR/WAVE actin nucleating complex)
- TSPAN14 (tetraspanin 14)
- ZNF76 (zinc finger protein 76)
- TRAF2 (TNF receptor associated factor 2)
- IP6K1 (inositol hexakisphosphate kinase 1)
- DLG4 (discs large MAGUK scaffold protein 4)
- CNN3 (calponin 3)
- PNRC2 (proline rich nuclear receptor coactivator 2)
- RHOT2 (ras homolog family member T2)
- MAP7D1 (MAP7 domain containing 1)
- PSPN (persephin)
- EXOC3L4 (exocyst complex component 3 like 4)
- SDC4 (syndecan 4)
- MAP4 (microtubule associated protein 4)
- ALPK3 (alpha kinase 3)
- CNN1 (calponin 1)
- PIGS (phosphatidylinositol glycan anchor biosynthesis class S)
- PCDHA10 (protocadherin alpha 10)
- HBEGF (heparin binding EGF like growth factor)
- IL11 (interleukin 11)
- PLCB4 (phospholipase C beta 4)
- KCNIP1 (potassium voltage-gated channel interacting protein 1)
- ALDH1B1 (aldehyde dehydrogenase 1 family member B1)
- MEOX1 (mesenchyme homeobox 1)
- ZNF428 (zinc finger protein 428)
- MRC2 (mannose receptor C-type 2)
- DOP1B (DOP1 leucine zipper like protein B)

Low expression (463):
SLC17A1, GPR171, ADH1B, LOC284578, CSNK1G2-AS1, ACP5, ADGRE2, SCGB3A2, ST18, LOC284837, USP5, CLCA1, DOK5, IL36B, LOC729506, GPR52, KRTAP9-9, CYP3A4, UTS2, GUSBP1, USP29, KRTAP4-7, CLEC1A, LOC100507065, NWD2,
NAV2-AS4, LRRC55, SCGB1D2, KCNV2, ITIH2, PEG3, ANKRD23, NT5C1B, SLC39A2, KRT6C, ENTPD5, RAB3C, GLYAT, IRF2BP1, OTP, LINC01148, ZNF717, FAM43A, OR51I2, RAD21-AS1, SLC1A2, SPINK5, TRIM67, CHRNA9, LOC113230,
PPBP, COL10A1, NYNRIN, CPNE4, MPEG1, ZC3H13, SAXO1, TSPEAR, TRIM78P, THRSP, IGFL2, SPATA8, AQP4, DNAJC9-AS1, VAC14, STK31, DNAJC5G, EXOC3L2, BTBD2, CRYM, JPH3, NMRAL2P, AP2A1, ATP8B5P, BPIFA4P,
ANKRD13C-DT, PHYHIPL, C20orf202, MS4A1, SLAMF6, KIF5A, PTPRT, TEX55, CYP2C9, CHST4, OR7A5, CNBD2, LOC100507194, ATP12A, LOC729173, BLOC1S3, VN1R5, C6, CYSLTR2, DSCAM-AS1, NTNG2, PCDHB1, DPP6, TNFSF11, PPP1R1B,
PCA3, GPR183, CCDC7, KRTAP4-12, SRRM5, ABCC12, B3GALT1, LOC644794, NOSTRIN, GPR22, SLC3A1, PLEK, RNF133, RNASE2CP, CCL26, DRC5, TRDC, R3HDM2, TAS2R4, KCNU1, MS4A2, INTS4P1, LINC00520, PTH2R, ZSCAN12P1,
ZNF620, DYNLT5, MAEL, ASB17, PCGF1, FSCN3, LOC145837, CXCR2, GNRHR, CTNNA3, IRX5, NEUROD1, RIBC2, IDO1, SSMEM1, MDH1B, AOC2, FOXN2, KLHL32, PSG2, PLCXD3, MC5R, SCML4, LOC728024, RBMY2FP,
C14orf132, ZC3H3, UVRAG-DT, PCDHB4, CERS3, TMEM176B, LINC00488, SPRR2A, KRTAP4-4, QRFPR, VAMP2, PLXDC1, TAAR3P, VIL1, GKN2, SYNE3, SNORC, H2BC14, FARP2, KRTAP1-5, PRMT5-AS1, KRTAP4-2, PON1, OR6W1P, CEACAM6,
TBC1D10B, BMP6, PYROXD1, PIK3C2G, STON2, LOC100505685, GJB4, LOC100506122, SHISA3, SLC18A1, STRN4, ARPP21, NMUR2, CRISP2, MGC16275, ROS1, EGFLAM-AS2, FLJ32790, EDARADD, CASQ1, CGA, CAMKMT, ZNF154, AQP8, CALCRL,
MAMSTR, SEC14L5, MS4A14, TAS2R40, TERF2, LMX1A, XYLB, LRRTM4, KRT38, HERC3, TLR10, SYCP3, ALDH1A2, SH3RF3, CFLAR-AS1, SMAD5-AS1, RP1, CATSPERT, FBXL14, OR51E1, IGSF11, HCG22, RPH3A, KRABD1-AS1, HPCAL4,
HCG4B, HMGCS2, GKN1, FAM133A, TCN1, PIPOX, RXFP1, NME8, PLCB1, ZNF547, C10orf95, DDX42, CCDC30, DLG2, TRMT9B, ZNF488, FLT3, KCNG3, LOC692247, SHISA6, TAS2R38, OR1J2, OTOGL, LOC100128840, AADAC,
WFDC9, LOC284379, CASP10, C20orf203, NELL2, VIP, RIMBP2, SST, SOX5, LENG9, DNAH12, ZNF93, ZC2HC1B, GABRG1, STATH, GJD2, LOC100507250, C15orf61, GPRC6A, PDE1B, FUBP3, GML, ASXL2, TYRP1, WSCD2,
ZFP36L2, LRRC52, KLF8, PRDM14, STPG2, SLC35D4, LOC100505918, SPON1, LOC285889, AGT, SLITRK3, CYP1A1, CFAP57, ZNF781, WBP11, TAS2R39, SMIM2-AS1, GIMAP4, LOC100130705, PART1, LNX1, ZNF208, NAPA, UBXN11, CTAGE1,
ZDHHC11, IFNL2, ZNF836, GYPB, EPOR, ZNF385A, ASIC3, SPRR1A, SASH3, ONECUT2, LOC647323, CD84, LOC727944, HS1BP3, KRT6A, PVRIG, TSHB, KCNJ14, LOC100130331, CSMD2, PCDH19, FMN1, TMEM131, FAM181A-AS1, RAB37,
PMP2, SEMA6D, ESRG, CLIC2, KRT82, SLC44A5, BRAF, H1-6, MNX1, MYOC, RENBP, SPAM1, TAAR8, TAS2R8, PRICKLE3, STEEP1, IVL, DPPA4, PRKCSH, TC2N, CYP27B1, OR1Q1, C1D, S100P, H2AC15,
MS4A3, SLITRK1, LOC100505920, RAB39A, PDE5A, FHIP1A, BANF1, MRPL19, MLF2, PCDH8, DDN, TRAV16, LOC100507389, CHODL, SF3B4, FRRS1L, LOC100652931, TACR1, SRPRA, G6PC1, FMO6P, MAK, LINC02915, SPMAP1, YBX2,
YY2, DPYS, PARS2, CLEC3A, ACSL6, SMYD5, KLB, KRT6B, NETO1, LINC01618, OR5I1, LINC00518, PTCH1, ZP2, PRSS54, LRRC31, LARP1, MYRIP, NDUFA5, TMCO5A, FAM217A, FBXW11, KCNJ1, MAZ, CDH26,
PRSS55, RNASE6, KCNJ2, KRT71, KRTAP3-1, LCT, C17orf67, TIMP4, APOD, KLHL26, OGN, SSX3, SYPL2, LOC100130264, TRHR, LHPP, MEIG1, CWC22, USP9Y, TRPC3, CD5L, SEPTIN3, IDI2-AS1, MS4A15, OR1C1,
OR5K1, GPR88, GREB1, MRPL48, TTC21A, HCLS1, ZNF587B, CLEC7A, NFIA, LATS1, PZP, KRT12, DACH1, OLFML1, ZNF416, KLHL41, TTN, SEPSECS, VPS52, TAS2R16, LRRC72, FKBP8, LINC00052, GPR158, GPR12,
LOC100506207, GNAO1, EGLN3, GPR84, PTK6, ATP6V1E2, DMRT1, CYP3A5, RPL32P3, RAB11B, PLIN1, MYLK4, ZNF835

Gene list: HEKTE
cell line derived from kidney (Cancer Cell Line Encyclopedia)
